Organism: Homo sapiens
Source: Harmonizome dataset TargetScan Predicted Nonconserved microRNA Targets
Set type: microRNA
Association: target gene-microRNA associations predicted using nonconserved miRNA seed sequences
Measurement: association by computational motif search

Genes (455):
CPE RMI1 SLC5A8 BIRC3 DIPK1B SPATA6L NMI TRIM2 EIF2AK2 ABCB5 TXNDC16 SLC46A3 SH3BGRL2 ZFP62 PTGDR PAQR3 RNF11 STARD5 TRAPPC3L NEXN TRPM1 GBP3 TNFRSF8 YAP1 B3GALNT2
SUPT7L CEP112 GET1 CMC1 CRYL1 MAGEB18 SMIM10 SPZ1 SMS LAMA5 RAB30 CP GPSM2 GPLD1 MAB21L1 ATG5 LOC100130451 NCOR1 TTC22 WTAP PABIR3 TMSB15A ABCA13 DENND2C AAGAB
ZFP42 ZCRB1 HMMR NFASC PCSK6 TXNDC8 HEMGN MAGEB2 FABP2 HIGD1A ACER3 UTP14C PTP4A2 NEGR1 C15orf40 HOOK1 UTP25 ARHGAP6 PSMA5 ZMYND19 TBX3 GNAI1 ZFP69 MORC1 PRRT2
DEFB127 OIT3 ORC2 ATP5MC3 PPCS RAB40B GATAD2A DRD1 SUSD4 ZMYM1 FBXO25 USP10 CCT8 FBXO22 SCN1A CD19 PHF12 SRPK2 PCNX1 BUB1 C4orf33 PEG3 GEMIN8 TBCCD1 ARMS2
ZYG11B TMEM108 ATP13A3 EIF5A2 TIAM2 KLHL14 PTP4A1 ST7L CLUL1 PRPF18 RNASE4 LSMEM2 RIOX1 KLHL41 AMOTL1 DDX11 CLRN1 MAT2B LUM TMEM80 DNAJC15 PRSS12 RHOQ MS4A12 RAB3GAP2
JPT1 GCLM PCGF5 LGALS9C ABHD3 PRRG1 FBLN5 SPDL1 TNNI3K TNS3 ICE1 IFT57 SOX9 SSR1 GALNT3 ROBO1 OR51E1 LGALS9 TEX12 TMEM116 SCAMP1 CAMK4 C9 HELZ PPP1CB
KLB FPGT-TNNI3K CPPED1 KDM3A ST8SIA2 TINF2 TERF2IP COX20 PDE3B RGPD6 DCAF13 CCDC85A SULT6B1 E2F3 KCNJ1 PEX12 PPP1R9A VEZF1 TCP11L2 USP25 EMC1 RGPD5 DAZL CXCL6 SPRED1
VAPA NAA30 C6orf141 CTSE TRAPPC8 ERP29 SLC4A4 HDAC9 FKBP10 DAGLB RPF1 SUGT1 GFER C8orf34 ENDOV TXNDC15 SERF1B SERF1A CYP2U1 ENKUR SRSF1 PLAU SLC35A3 ZBTB6 PROK1
BAG4 SLC18B1 ENTR1 BRK1 TFPI NFAT5 C4orf46 DZIP1 ITPK1 RRM2B SEC22B LRRC4 SLC27A6 TDG DRD5 BCHE BBOX1 WDR47 CST11 FAM221A SFTPB CRISP3 GLRA2 CDH26 FLRT3
MARF1 RIF1 CEACAM5 CHCHD7 GPRIN3 IL2RB EFR3A PCDHB16 HDGFL3 FRS2 ZSCAN2 RNF32 ATP5IF1 ABCA5 BDP1 PSD2 KLHL1 NUP43 SLC34A1 VMA21 BAZ2B CCDC126 EIF3J LRP3 SLC4A10
DCDC1 GPR137B BAZ1A PANK2 TMX4 MSTN CDON RNF4 TCAIM ZNF35 SERBP1 SERPINB13 GINS2 ATP8B1 ITPR3 CACNA2D1 DNM3 EMX2 TMEM14EP SRSF8 SLFN13 PRR11 SCN7A SYT16 ZSCAN9
L3HYPDH ASB15 GJA3 SRFBP1 ZBTB10 CXCL14 CAPRIN2 SOCS4 TENT2 CYB5A ZNF571 FOXK2 PYCR2 HRNR MLLT11 DMKN ZNF232 TSHR C1orf141 PEG10 ITIH5 APIP MORC2 GEN1 RELN
CFAP61 SESN1 BMP3 CCDC198 ANGPTL3 KCNJ5-AS1 ZBTB1 DNAH8 MAPKAPK2 RNASE11 RHO FRY GDF6 AKAP8 CSRNP3 NBEAL1 TRHDE TMCO1 ZNF678 ATOSA NUFIP1 STXBP4 NARS2 GNA13 TCTN1
KLHL7 PTGIS RASGRP1 ENSA KNOP1 PITHD1 COMMD8 DPY19L2 DDX42 SLC25A36 LYZ APLP2 FCHSD1 GUF1 FGFR1OP2 ARK2N BTG1 UBE2J1 KATNBL1 RBAK NOTCH2 SPOCK2 OPRD1 RAPGEF6 AK5
MACROH2A1 RGS18 PSORS1C2 CKMT2 PRR23A OGT BAIAP2L1 PCDH15 ATP4B PHF3 SPMIP4 SCARA3 GDPD4 PLAC8 NFKBIZ SWAP70 SMARCC1 SYAP1 SYS1 UBE2A TRIT1 NDUFB5 IQGAP1 REDIC1 ZNF697
CXCL5 PCDHB6 ZNF800 TTC8 POLI MDM2 IL16 TPM3 AP5M1 RFT1 MACIR EPS8 CRYGS ATG2B SCAPER GPC6 SLC66A1LP HEXIM1 BHLHE22 CCT2 CHCHD2 GRID1 TDP2 ZUP1 SEPSECS
KRABD4 DCAF4 SLC6A14 ST8SIA4 RALA TRIM24 SETD6 CLEC2D ASCL4 AKR1E2 PRP4K PPP1R42 NCKAP5 TM6SF1 ERBB3 NAA25 SPON1 SHLD1 SPAM1 SEC23A IRAK3 H1-0 EGFL8 ATPSCKMT SUDS3
DNALI1 SLC25A39 RAMAC PAX3 MDH2 FAR1 BCL11B FAR2 IFNL1 LIN28A PCMTD2 SAXO2 PRSS23 MICAL3 GASK1A P2RY14 RNF2 PRDM16 TDRD6 MASTL TASP1 GNG2 SEM1 PAICS NAB1
HTR2C NT5C2 FBXL22 MRPL17 SHC4

Set: hsa-miR-4477b
Link: http://www.targetscan.org/cgi-bin/targetscan/vert_70/targetscan.cgi?mirg=hsa-miR-4477b
